# ZNF251 (zinc finger protein 251)

Organism: Homo sapiens
Source: ChEA3 tissue library, upper GI
Content: genes co-expressed with the factor in samples of this tissue

Co-expressed genes (300):
NAA11 SLC35G6 OPN5 TPTE2P3 CEACAMP3 OR4K11P XK RPL17P19 SLC38A5 RP11-249L12.1 RP3-476K8.4 SHC1P2 DEFB124 AP1B1P1 ZNF740 BHLHE22 ZSCAN23 GPX1 FAM217B NPM1P36 TSNARE1 RPL23AP8 IL3 RP11-959F10.5 GHR
NFE2 GJD4 ALDH1L1 GALNT9 RBBP8 HAGH HOXD10 RP11-96L14.7 CABCOCO1 FAM50A HBD ADAM8 WFS1 NHSL1 STXBP6 SNCA TAL1 ENTPD8 CH17-258A22.4 PPP1R42 NDST4 STXBP3 EEF1GP8 BCL2L2-PABPN1 TBC1D8
HAUS3 TPTE2P2 RP1-223H12.5 RPL7AP34 NTRK1 NAB2 RP11-140L24.3 TMSB10P2 GDF1 RP1-47A17.1 FABP5P2 GALNT18 VPS45 CLCF1 UBTFL11 FEZ2 RAB9B DNAAF11 HNRNPMP1 CTD-2651B20.2 RP5-875O13.7 BCORP1 RP11-270C12.3 TMPRSS6 MIA
STRADB SLCO1C1 RP11-706O15.8 MCTS2 RP11-341D18.5 GLB1L2 RP11-198M15.1 IGHV3OR16-13 GTF2IP3 RP13-383K5.4 LONRF2P2 AC027612.4 CTB-187L3.1 RP11-259G18.1 ZNF209P NUDT19P5 FRG1FP CTC-429P9.4 DUSP4 AP000361.2 CEACAM3 ECSIT ABC13-47488600E17.1 SYCE1 ITPKA
RP11-557J10.3 AC005795.1 PCNX1 IL6STP1 PDZD8 SYPL2 CZIB SNCG RPS2P24 BNIP3L SLC22A5 DPH3P1 CH17-60O17.7 WDR45 PRORY RP11-106J23.1 SLC25A1P5 NCAM2 RP11-1035H13.3 SMIM1 SHISA2 CIAPIN1 RP11-16E23.4 ATP5F1AP2 PBX2P1
GFI1 RP11-244E17.1 ABHD17A NOX1 VSIG8 KIF21B RPL7P47 F5 CTD-2370N5.3 GRWD1 SURF2 STAU1 INSL3 CYS1 PEBP4 UQCRFS1P1 MCTP1 RP11-864I4.1 GDF9 TATDN2P2 ELOC AK4 EXOC6B RP11-302B13.5 RGS10
RP11-484L7.2 PATZ1 ZNF577 CIBAR1P1 H2AC7 RP11-10G12.2 TBX2 MIMS2 STK16 FBXO43 RGR RIMOC1 NEUROD2 RPL5P11 ZEB1 TRAF6 RP11-352E6.2 RCC1L RP11-546B8.3 ACAD11 RP11-311P8.2 USP22 POM121C RPL34P18 ARMH3
GON7 WRAP73 NODAL AIPL1 TPT1P11 MYO1H EEF1AKMT1 RP11-119H12.1 LARP4B MGAT1 RP11-641C17.4 VENTX RP11-572F4.1 IGKV1-9 PTMAP6 ZBTB33 IGHD BCLAF1P1 RP11-51L5.7 GUK1 ZSCAN32 ANKS3 GRAMD1B PDE11A IMPDH1
AMY1C HSPB1P1 TMEM100 DNASE1L2 MEPCE SSTR1 TMEM86B TMEM217 SPACA3 GPX1P1 SMIM19 BPGM CD2BP2 TRMT2B CHRDL2 MBD6 SHISA7 GYPB IFNLR1 ZNF865 MOB3A RPS6P21 PROCA1 FTH1P4 RP3-468K18.7
SKIC3 PCDHB9 SPRY4 CRYZ TMEM141 RP5-1028K7.3 HYAL2 HLA-DRB6 TBC1D13 FUBP3 RWDD4P2 RUVBL2 PDILT RPL5P14 TPM3P6 EIF2AK4 LRRC4 CASTOR2 SH2B1 RPL15P20 ASAP2 AC007192.4 MAST1 KIAA1614 PECAM1
CCDC102A GSTO2 TAGLN2P1 PDZD11 ZNF283 AC004556.1 SF3B2 AMER1 RAB23 MGAT3 TBC1D16 PMAIP1 SCT IGHV3-23 NLRC3 ST8SIA1 ALPK3 ELAPOR1 ATP8B4 DENND11 MTCO2P22 CTD-2311A18.1 AL135787.1 SLC25A46 RPL21P43
SGSM3 ARHGEF37 CCDC85C LTAP1 FAM50B KCTD10 ZNF540 MAST3 SMCR8 UTP14C RP11-624D20.1 CMTM4 TRAK1 TFIP11 THOP1 SPATA31H1 TPSD1 RPL7AP73 ZNF628 HBQ1 FAM13B RUNX2 SLC5A5 ASMTL GOLGA5
